MP:0006316 increased urine sodium level
Mus musculus, Enrichr library MGI Mammalian Phenotype 2017

Set type: genes associated with a phenotype

Genes (20):
Cldn2, Cldn7, Cybb, Drd2, F2r, Kcnj10, Kcnk5, Lin7c, Scnn1g, Sgk1, Slc12a1, Slc2a9, Slc4a11, Slc4a4, Slc5a2, Stk39, Tfcp2l1, Umod, Vdr, Wnk4
